Gene list: Carcinoid syndrome ORPHA:100093
Species: Homo sapiens
Database: Enrichr library Orphanet Augmented 2021
Set type: genes associated with a disease
Resource: http://www.orphadata.org/

Genes (101):
ALDH9A1 ANXA7 APIP ARPC3 ATP5F1C ATP5MC3 ATP5PB ATP5PO ATP6V0E1 ATRAID C1D C1GALT1C1 CD164 CDC26 CIAO2A CNBP COA6 COMMD10 COMMD8 COX14 COX7A2 DAD1 DERA DLD EIF3I
GHITM GON7 GPN3 GSTO1 GTF2A2 HADHA HADHB HIGD1A KGD4 LACTB2 LAMTOR5 MAT2B MCEE MDH1 MMADHC MRPL15 MRPL16 MRPL18 MRPS10 MRPS35 MYL12A MYL12B NAA20 NDUFA1 NDUFA12
NDUFAB1 NDUFB3 NDUFB4 NDUFB5 NDUFB6 NDUFC1 NDUFV2 NIPSNAP3A NOP10 OSTC OXSM PARL PLGRKT PPCS PRDX3 PSMA1 PSMA2 PSMA3 PSMA5 PSMA6 PSMB1 PSMB3 PSMG2 RAMAC SCP2
SDHB SDHD SELENOF SF3B6 SLC25A20 SMIM20 SMIM26 SMIM30 SUCLG1 SUCLG2 SYPL1 TFB2M TGDS TMEM126A TMEM126B TMEM14B TMEM230 TMEM35B TMEM70 TOMM6 TXNDC9 UMAD1 UQCR10 UQCRC2 UQCRFS1
VPS29
